# islet amyloid polypeptide processing

Organism: Mus musculus
Source: Gene Ontology annotations
Aspect: biological process
Evidence codes: ISO sequence orthology

The formation of mature islet amyloid polypeptide (IAPP) by posttranslational processing of pro-islet amyloid polypeptide (pro-IAPP).

Genes annotated directly (1):
- Pcsk2 (proprotein convertase subtilisin/kexin type 2): involved in, ISO

Identifier: GO:0034231
Synonyms: IAPP formation; IAPP processing; islet amyloid peptide formation; islet amyloid peptide processing
Parent terms: is a peptide hormone processing
